Hyaloraphidium curvatum: curated Gene Ontology annotations
Source: UniProt-GOA
Evidence codes: ISS sequence or structural similarity

mitochondrial inner membrane (cellular component, GO:0005743)
- NAD2 (NADH-ubiquinone oxidoreductase chain 2): located in, ISS
